Set: menarche
Species: Homo sapiens
Database: Harmonizome dataset GeneRIF Biological Term Annotations
Description: The first MENSTRUAL CYCLE marked by the initiation of MENSTRUATION. (Experimental Factor Ontology, EFO_0003930)
Set type: biological term
Association: gene-biological term associations from literature-supported statements describing functions of genes
Measurement: association by literature curation

Genes (23):
ACKR1, CCR3, CYP17A1, CYP19A1, CYP1A2, CYP1B1, CYP3A4, ERBB2, ESR1, ESR2, IGF1, LEP, LEPR, LGR4, LHCGR, LIN28B, MTHFR, NOS3, SHBG, SPOCK1, TNFRSF11A, TNFSF11, WRN
